Organism: Homo sapiens
Source: miEAA, isomiRdb Tissue specific mature

microRNAs (23):
hsa-let-7b-5p, hsa-let-7i-3p, hsa-miR-146b-5p, hsa-miR-148a-3p, hsa-miR-148a-5p, hsa-miR-193a-3p, hsa-miR-193a-5p, hsa-miR-193b-3p, hsa-miR-200a-3p, hsa-miR-22-3p, hsa-miR-224-5p, hsa-miR-30d-5p, hsa-miR-3168, hsa-miR-32-5p, hsa-miR-340-5p, hsa-miR-361-3p, hsa-miR-3681-3p, hsa-miR-429, hsa-miR-511-3p, hsa-miR-511-5p, hsa-miR-574-3p, hsa-miR-574-5p, hsa-miR-6839-3p

microRNA set: breast milk specific
